Organism: Homo sapiens
Source: miEAA, NPInter precursor

microRNAs (3):
hsa-mir-30c-1, hsa-mir-421, hsa-mir-122

microRNA set: AP3B1
